Cell type: Epithelial cell, Intestine, Colorectal Cancer
Species: Mus musculus
Database: CellMarker 2.0
Cell Ontology: CL:0000066
Papers: The Origin and Contribution of Cancer-Associated Fibroblasts in Colorectal Carcinogenesis. Gastroenterology 2021 (PMID 34883119)
Tissue: Intestine
Condition: Colorectal Cancer

Marker genes (1):
- Epcam (epithelial cell adhesion molecule): experiment (PMID 34883119)
